Organism: Mus musculus
Source: Gene Ontology annotations
Aspect: biological process
Evidence codes: ISO sequence orthology

Genes annotated directly (2):
- Arg1 (arginase, liver): involved in, ISO
- Pomc (pro-opiomelanocortin-alpha): involved in, ISO

GO term: positive regulation of neutrophil mediated killing of fungus
Any process that increases the frequency, rate or extent of the directed killing of a fungal cell by a neutrophil.
Identifier: GO:0070965
Synonyms: up regulation of neutrophil mediated killing of fungus; up-regulation of neutrophil mediated killing of fungus; upregulation of neutrophil mediated killing of fungus
Parent terms: is a regulation of neutrophil mediated killing of fungus; is a positive regulation of neutrophil mediated killing of symbiont cell
Regulates: positively regulates neutrophil-mediated killing of fungus
